positive regulation of macropinocytosis
Rattus norvegicus, Gene Ontology annotations

Any process that activates or increases the frequency, rate or extent of macropinocytosis.

Identifier: GO:1905303
Synonyms: up regulation of macropinocytosis; up-regulation of macropinocytosis; upregulation of macropinocytosis
Parent terms: is a positive regulation of pinocytosis; is a regulation of macropinocytosis
Regulates: positively regulates macropinocytosis
Aspect: biological process
Evidence codes: IEA electronic annotation; ISO sequence orthology

Genes annotated directly (2):
- Appl1 (adaptor protein, phosphotyrosine interacting with PH domain and leucine zipper 1): involved in, IEA; ISO
- Appl2 (adaptor protein, phosphotyrosine interacting with PH domain and leucine zipper 2): involved in, IEA; ISO
